Organism: Homo sapiens
Source: Enrichr library Reactome 2022
Set type: genes taking part in a curated pathway
Resource: https://reactome.org/download-data

Genes (19):
CDKN1B, DHDDS, KIF14, LLGL1, MYH10, MYH11, MYH14, MYH9, MYL12B, MYL6, MYL9, PPP1CB, PPP1R12A, PPP1R12B, PRC1, RHOA, RHOB, RHOC, RNASE1

Gene set: RHO GTPases Activate CIT R-HSA-5625900
